Organism: Xenopus tropicalis
Source: Alliance of Genome Resources disease annotations
Evidence codes: IEA electronic annotation

Associated genes (2):
- foxo3 (forkhead box O3): implicated via orthology, IEA based on Foxo3 (Mmu)
- smad2 (SMAD family member 2): implicated via orthology, IEA based on SMAD2 (Hsa)

Disease: dermoid cyst of ovary
A dermoid cyst that is located in the ovary.
Identifier: DOID:5117
Synonyms: dermoid cyst; ovarian dermoid cyst; ovarian teratoma
Parent terms: is a ovarian benign neoplasm; is a dermoid cyst
